Gene list: Vasopressin
Species: Homo sapiens
Database: Harmonizome dataset DrugBank Drug Targets
Description: A family of cyclic nonapeptide hormones found in most mammals. Synthesised in the hypothalamus and stored in the post-pituitary, vasopressins play a key role in homeostasis, particularly in regulating the body's water content. Together with the similar neuropeptide oxytocin, they are believed to influence social cognition and behaviour. (Chemical Entities of Biological Interest Ontology, CHEBI_9937)
Link: http://www.drugbank.ca/drugs/DB00067
Set type: drug
Association: protein-drug associations by manual literature curation
Measurement: association by literature curation

Genes (4):
AVPR2, ABCC2, AVPR1B, AVPR1A
